microRNA set: Hspb6
Species: Mus musculus
Database: miEAA, miRTarBase mature

microRNAs (1):
- mmu-miR-320-3p
